# Blnk

Organism: Mus musculus
Source: miEAA, NPInter mature

microRNAs (4):
- mmu-miR-153-3p
- mmu-miR-29b-3p
- mmu-miR-29c-3p
- mmu-miR-542-3p
